# Cppapaa

Organism: Caenorhabditis elegans
Source: Alliance of Genome Resources curated wild-type expression

Embryonic cell of pedigree Cppapaa.

Genes expressed here (2):
- hlh-1 (Myoblast determination protein 1 homolog): (Nematoda Life Stage, RNA in situ) PMID:7607073; (Nematoda Life Stage, immunohistochemistry) PMID:2175254
- pha-1 (F-box domain-containing protein;FTH domain-containing protein): (Nematoda Life Stage, in situ reporter) PMID:7607088

Identifier: WBbt:0006148
Parent terms: is a body wall muscle cell from C lineage; is a embryonic cell; is a DLR muscle
